mir-449
Mus musculus, miEAA, miRBase Family precursor

microRNAs (3):
- mmu-mir-449b
- mmu-mir-449a
- mmu-mir-449c
